transcriptionally active chromatin
Homo sapiens, Harmonizome dataset COMPARTMENTS Text-mining Protein Localization Evidence Scores

The ordered and organized complex of DNA and protein that forms regions of the chromosome that are being actively transcribed. (Gene Ontology, GO_0035327)

Set type: cellular component
Association: protein-cellular component associations from automated text-mining of biomedical literature
Measurement: association by text-mining

Genes (124):
H3-3B, H3-3A, H3-7, HMGN2, DPPA4, CBFB, H4C12, H4C15, H4C8, H4C9, H4C11, H4C4, H4C1, H4C2, H4C5, H4C3, H4C14, H4C16, H4C13, H4C6, H3C15, H3C14, H3C13, H3C6, H3C10,
H3C3, TCFL5, H2AC20, H2AC18, H2AC19, H3C1, HDAC9, KAT14, TOMM70, HTR1E, HOXD4, ILF2, H2AZ2, H2AB1, MACROH2A1, H2AB2, PPM1E, KAT8, H2AC7, H2AC12, H2AC14, H2AJ, H2AC17, H2AC11, MACROH2A2,
H2AC8, H2AC4, H3C11, H3C12, H3C4, H3C8, H3C7, H3C2, THRSP, ZNF331, DPPA2, CHD1, KHDRBS1, BRD7, GFI1B, CLGN, HMGB2, TADA2A, DNASE1, SPEG, TOP1, KDM5A, HDAC1, IL9, MEGF6,
RNF20, H1-4, NEUROG2, SPSB1, H2BC1, BRDT, NFE2, HOXA5, CREBBP, SGCE, STRA8, HOXA10, SMARCAL1, NANOG, DOT1L, SPTB, BRD3, HTR2C, SPTA1, HDAC8, GTF3A, HMGN1, NKX2-2, H1-0, BRD2,
HCFC1, SNRNP40, IRF2, MN1, PITX2, GATA4, RCOR1, H2BC9, H2BC18, H2BC26, H2BC5, H2BC4, H2BC7, GFI1, C4A, H2AX, SLPI, GTF3C1, SUPT6H, NR2F2, RBBP4, DNMT1, MAP2K4, KLF1
